Organism: Homo sapiens
Source: ChEA3 tissue library, liver
Content: genes co-expressed with the factor in samples of this tissue

Co-expressed genes (300):
TANK, AHR, AP1AR, SERPINB8, C9orf72, CDC37L1, SOCS6, PUS10, ABCA8, CPEB3, HNMT, FAS, TRIB1, CNIH1, CYP2B6, MICU3, SCML1, SPRED2, PRKRA, HOOK1, HLF, ASPA, ABCA10, KLF10, MAP3K2,
TMEM106B, FAM110C, AGTR1, DUSP6, INSIG2, LRCH1, NIPAL1, HDIP1, SH3D19, INPP1, ABCA9, FRMD4B, RANBP3L, ZSWIM6, PEX13, CYP2C8, MMADHC, MTND4P20, GYS2, SLC30A1, FAM8A1, SLC2A12, YPEL2, ETS2, EGR2,
SEC24B, PANK1, LEPR, TPMT, EML4, LRAT, RBMXL1, LIN7A, TDRD6, CYP39A1, TRMT11, IGFBP1, LPO, SORL1, HGF, N4BP2L1, MPDZ, SLC25A27, AGMO, PLEKHA1, ECM2, NSUN6, MASP1, SBDS, FERMT2,
CYP3A4, SLC1A2, PLSCR4, ESD, HBP1, ABCA6, PDLIM5, CYP3A43, CYP2C58P, DNAJC19P5, ABHD18, IKZF5, CLPX, BLNK, DCUN1D4, GPAT3, PHLDA1, PITPNB, CSNK1G3, NAB1, CBR4, WEE1, MEAF6, SOCS2, PON3,
PLPP6, AK3, TTC39B, COLEC10, NFIL3, ARHGAP12, CYP2C9, LMBRD1, COBLL1, HNF4G, MBNL2, NDUFA5, TRIM15, SLCO1B1, CYP2C19, NADK2, CLDN12, OTUD4, CREBRF, TTC19, EHBP1, SERINC3, VNN3P, AIG1, MAPK8,
CNOT6L, ZNF790, PPARGC1A, ACADM, CARF, SLC38A2, HS3ST3B1, CTC-281F24.3, CXCL12, A1CF, KCTD9P4, ARK2C, RMDN2, MBTD1, SLC22A10, COX11, CDC14B, ARID4A, OCIAD1, PPIL4, CREM, TAPT1, RNFT1, DUSP10, PIGP,
DNALI1, MCL1, ACVR1C, AQP9, LARP4, GBP1, CACNB2, GAREM1, MBL2, STK3, SUMO1, CWC22, NRBF2, DEPDC7, TFPI, UAP1, SDHD, SLC7A2, UTS2B, NKIRAS1, SLC25A32, THAP6, FBXL4, MMUT, RUNDC3B,
CYP4V2, RFFL, SOX5, SULT2A1, CAAP1, CPED1, KDSR, CALCOCO2, KMO, TENM1, AADACP1, RBM7, RALGPS2, PLPP3, MARCHF5, RNF180, SEPSECS, SIAH1, SPATA6L, IFT88, NOAZFP, FGL2, EDNRB, BCO2, HSP90B2P,
CCNT2, SOWAHC, RAB5A, RCAN1, STAU1, NRG1, SPG21, TOM1L1, CEPT1, NR5A2, MMAA, PPP3R1, FST, MRPS36P4, OTC, UGP2, SLC35A1, AKR1B15, AADAC, TMEM192, COL25A1, LONRF1, SLCO1A2, ALAS1, CASP4,
CYP2B7P, LARP1B, ADH1B, HIVEP1, ADH6, RND3, CYP3A5, F13B, SLC2A2, OXR1, SS18, RP11-545J16.1, DNAJA2, SLC35A3, IMPA1, ZNF24, NDUFB5, GOLPH3, CFL2, SLC10A5, MTUS1, HSD17B13, KLHL15, DPM1, BIRC2,
ABCD3, ECHDC1, RNF13, PPIG, ARL6IP1, MYO1B, SIRT1, CFHR2, ATXN7, NUP35, GLOD4, PSD3, ACSM3, SRD5A2, RAB21, ZNF385B, RNF125, ZNF770, HYCC2, SDC4, ANGPTL1, GK, SPP2, CMTM6, TUT7,
ASPN, MRPS35, ISCA1, PABIR1, MTND5P1, LGALS8, ZBTB21, ETFRF1, BHLHE40, FGD4, TBC1D15, UFL1, MOSMO, PSMA3, CHN2, SLC23A2, SLC17A1, PDE7B, KLF9, GCLM, DBT, FMO5, ATF3, DNAJC12, PTP4A1

Transcription factor: NFE2L2 (NFE2 like bZIP transcription factor 2)
